TCF3 (transcription factor 3) (part 6 of 7)
Homo sapiens, UniBind robust binding sites

Method: ChIP-seq peaks with a well-placed motif match, within 1000 bases of a transcription start site; from most of the collection's experiments

Genes with a site, most supported first, continued:
ENSG00000267750, SLC25A39, LOC124904009, FAM171A2, FZD2, GJC1, KIF18B, ENSG00000267334, NMT1, HEXIM2, ENSG00000224505, FMNL1-AS1, SPATA32, ENSG00000267446, ARHGAP27, ENSG00000264589, MAPT-IT1, ENSG00000261575, ENSG00000291018, WNT3, GOSR2, ENSG00000261886, ENSG00000262633, ENSG00000291209, MYL4,
ENSG00000263293, EFCAB13, TBX21, PNPO, ENSG00000234494, SNX11, SKAP1, HOXB-AS1, HOXB9, HOXB-AS4, ENSG00000244649, LINC03057, CALCOCO2, UBE2Z, ENSG00000248278, SNF8, ENSG00000289021, NGFR, AC006487.2, SLC35B1, AC015795.1, FAM117A, KAT7, ENSG00000249176, DLX4,
ITGA3, PICART1, PDK2, ENSG00000250282, PPP1R9B, MRPL27, EME1, LRRC59, ENSG00000253102, MYCBPAP, AC021491.1, EPN3, LOC105371824, SPATA20, CACNA1G-AS1, ABCC3, LUC7L3, TOM1L1, HLF, MMD, RNF126P1, AC003950.1, ENSG00000286732, ENSG00000279281, LOC101927557,
CCDC182, ENSG00000279069, DYNLL2, DYNLL2-DT, TSPOAP1-AS1, MIR142, ENSG00000285897, HSF5, SEPTIN4, LOC124904154, ENSG00000290039, YPEL2, VMP1, PTRH2, RNU6-450P, HEATR6, ENSG00000267416, CA4, INTS2, POLRMTP1, METTL2A, AC080038.2, CYB561, DCAF7, ENSG00000288894,
TACO1, CCDC47, DDX42, TEX2, ENSG00000265982, ENSG00000291117, AXIN2, RN7SL735P, MIR634, CACNG4, ENSG00000289877, HELZ, ENSG00000266473, PSMD12, PITPNC1, NOL11, C17orf58, KPNA2, ABCA9, ABCA5, ENSG00000267170, ENSG00000266501, LINC00469, KIF19, BTBD17,
ENSG00000264659, NAT9, SLC38A12, FDXR, USH1G, OTOP2, CDR2L, TRIM80P, SLC16A5, JPT1, MRPS7, GGA3, ENSG00000265342, TMEM94, TSEN54, MYO15B, RECQL5, SAP30BP, UNK, MIR4738, ZACN, RNF157-AS1, UBALD2, RNU6-24P, UBE2O,
RHBDF2, AC015802.3, SNHG16, AC015802.4, RNU6-227P, MXRA7, AC005837.4, LINC00868, AC111182.2, AC111170.2, ENSG00000279572, LINC01987, TMC8, IL40, TMEM235, ENSG00000267676, ENSG00000267737, LOC124900399, DNAH17, ENSG00000289922, AC022966.2, CEP295NL, AC100788.1, LGALS3BP, CANT1,
ENGASE, AC021534.1, RBFOX3, AC116025.2, CCDC40, TBC1D16, ENSG00000280248, ENDOV, RNF213-AS1, MIR4730, AC120024.1, NPTX1, ENSG00000290024, AC127496.3, CHMP6, ENSG00000280351, AC127496.5, AC127496.2, BAIAP2-DT, LMTK1, AC027601.3, CEP131, ENSG00000185168, RENO1, LINC03048,
MIR3186, CCDC137, AC145207.2, ARHGDIA, NPB, MILIP, ENSG00000263585, PYCR1, NOTUM, ASPSCR1, CENPX, ENSG00000279372, GPS1, RFNG, AC129510.1, AC132872.3, TEX19, AC132938.1, HEXD, OGFOD3, AC132938.6, ENSG00000266445, WDR45B, ENSG00000279613, MIR4525,
AC024361.3, AC130371.1, METRNL, ENSG00000288807, ENSG00000262898, ENSG00000279143, ENOSF1, YES1, AP000894.4, SMCHD1, EMILIN2, ENSG00000289061, ENSG00000265907, GAPLINC, ENSG00000262001, DLGAP1-AS6, EPB41L3, L3MBTL4, RAB12, AP005899.2, NDUFV2, ENSG00000265257, ENSG00000288939, AP005432.1, PPP4R1,
ENSG00000263627, RAB31, ENSG00000266891, NAPG, ENSG00000264714, PIEZO2, LINC01928, LINC01255, AP001109.1, AP005137.2, LOC101927511, ENSG00000267292, ANKRD62, LOC100533852, PPIAP56, ENSG00000289550, ENSG00000280302, SEH1L, ENSG00000267656, AP002505.1, MIR4526, RNMT, MIMS1, MC5R, ANKRD30B,
GREB1L, SLC35D4, RIOK3, NPC1, ANKRD29, RPS10P27, LINC02958, TTC39C, TTC39C-AS1, CABYR, IMPACT, LINC01915, AC090206.1, DSC2, ENSG00000265888, DSG2, AC021549.1, B4GALT6, AC017100.1, GAREM1, LOC112268208, ZNF397, ZSCAN30, ZNF271P, AC011815.1,
ENSG00000279074, MIR3975, TPGS2, KIAA1328, PIK3C3, MLECP1, SETBP1-DT, SETBP1, ENSG00000280365, EPG5, RNY4P37, PIAS2, KATNAL2, HDHD2, IER3IP1, ENSG00000267228, ZBTB7C, CTIF, ENSG00000278983, ENSG00000279250, SMAD7, RPL17-C18orf32, RPL17, LIPG, ACAA2,
SCARNA17, ENSG00000252139, ENSG00000267322, CFAP53, SKA1, MAPK4, HNRNPA3P16, SMAD4, ENSG00000289868, ENSG00000267717, MEX3C, POLI, ENSG00000277324, C18orf54, STARD6, RAB27B, ENSG00000267402, LOC105372126, AC104365.3, LOC124900406, ZNF532, RAX, LMAN1, RPLP0P12, PMAIP1,
RNF152, ENSG00000267487, HMSD, ENSG00000275448, TMX3, LOC100418959, CD226, RTTN, LOC105372180, SOCS6, AC090398.2, CNDP1, AC015819.2, TSHZ1, AC012101.1, ZNF516, ZNF516-DT, RNU6-346P, ENSG00000266844, AC123786.1, LOC100421527, AC125437.3, SLC66A2, AC114341.2, AC139100.2,
CIMAP1D, CDC34, POLRMT, AC004449.1, FGF22, AC004156.1, PRSS57, MIR4745, MIR3187, PRTN3, MED16, RNU6-9, R3HDM4, ARID3A, AC005379.1, GRIN3B, AC004528.2, CNN2, ENSG00000279753, GPX4, SBNO2, ENSG00000290166, STK11, ATP5F1D, ENSG00000288704,
EFNA2, PWWP3A, AC005329.3, GAMT, RPS15, C19orf25, PLK5, AC027307.1, ADAMTSL5, MEX3D, MBD3, UQCR11, ENSG00000267059, CSNK1G2-AS1, BTBD2, ENSG00000275468, DOT1L-AS1, SF3A2, MIR4321, TIMM13, LMNB2, RN7SL121P, ZNF554, ZNF57, AC119403.1,
GNA11, AC005262.2, RPL35P10, GNA15, CELF5, ENSG00000252408, ENSG00000266959, ENSG00000279590, GIPC3, TBXA2R, CACTIN-AS1, AC004637.1, ENSG00000289254, AC016586.1, ZBTB7A, MAP2K2, SIRT6, EBI3, TMIGD2, FSD1, CHAF1A, UBXN6, PLIN4, PLIN5, MYDGF,
UHRF1, SAFB, RPL36, HSD11B1L, MICOS13, NRTN, ENSG00000289543, FUT6, AC024592.1, MLLT1, ALKBH7, KHSRP, TNFSF9, RPL7P50, TNFSF14, AC008760.2, C3, ENSG00000269680, SH2D3A, PEX11G, AC008878.4, MCOLN1, RETN, TRAPPC5, CLEC4GP1,
AC010336.3, ENSG00000269153, MAP2K7, AC010336.1, TGFBR3L, SNAPC2, CTXN1, FBN3, ENSG00000167774, RPS28, NDUFA7, KANK3, ANGPTL4, RAB11B, RAB11B-AS1, PRAM1, ZNF414, MYO1F, OR7G1, OR7G3, ZNF317, ZNF699, ZNF559, ZNF559-ZNF177, ZNF426,
ZNF426-DT, ZNF121, ZNF561, ZNF561-AS1, ZNF562, RPL10P15, PIN1, PIN1-DT, AC020931.1, DNMT1, MIR4322, AC011511.3, ENSG00000266978, RAVER1, AC114271.1, ICAM3, CDC37, MIR1181, MIR1238, RNU7-140P, LSM2P1, ILF3, ILF3-DT, MIR638, MIR4748,
SMARCA4, RN7SL192P, LDLR, SPC24, SWSAP1, AC024575.1, PRKCSH, ODAD3, MIR7974, ACP5, ZNF439, ZNF763, ENSG00000286098, ZNF433, ENSG00000214189, ENSG00000290812, RPL28P5, ENSG00000230310, ZNF791, ZNF490, MAN2B1, WDR83, WDR83OS, ENSG00000269590, AC010422.7,
GET3, HOOK2, AC018761.2, MAST1, FARSA-AS1, MIR6515, RAD23A, NFIX, STX10, MRI1, C19orf53, AC008686.1, ZSWIM4, ENSG00000267519, PODNL1, DCAF15, RFX1, AC022098.4, ENSG00000141858, SMIM46, LOC124904642, AC008569.1, PTGER1, GIPC1, CLEC17A,
HACL2, MIR6795, EPHX3, BRD4, LOC124904643, ENSG00000279716, AKAP8L, CYP4F22, CYP4F3, OR10H1, LINC00661, RAB8A, CIB3, AP1M1, AC020911.3, ENSG00000289333, KLF2, ENSG00000280332, ENSG00000289330, C19orf44, CALR3, LOC105372295, SMIM7, ENSG00000268790, SIN3B,
USE1, BABAM1, ENSG00000269307, PLVAP, TMEM221, SLC27A1, PGLS-DT, ENSG00000279617, KCNN1, ENSG00000269145, MPV17L2, JUND, MIR3188, ENSG00000241464, LRRC25, FKBP8, TMEM59L, KLHL26, CRTC1, CERS1, ENSG00000269019, SUGP2, ARMC6, TMEM161A, ENSG00000064489,
RFXANK, BORCS8, ENSG00000280282, TSSK6, CILP2, PBX4, ZNF66, ZNF430, ZNF431, ZNF100, AC074135.2, ENSG00000269837, AC092279.1, AC005307.1, UQCRFS1, UQCRFS1-DT, CCNE1, DPY19L3, DPY19L3-DT, ANKRD27, RGS9BP, ENSG00000290058, WDR88, AC008738.5, LSM14A,
GARRE1, AC010504.1, PDCD2L, UBA2, LOC124904695, ZNF302, SCGB2B2, ENSG00000279329, LOC401913, ZNF30, ENSG00000270876, ZNF792, LOC124904701, U62631.1, MIR5196, FFAR1, FFAR3, AC002511.1, ENSG00000288731, ENSG00000289246, DMKN, TMEM147, TMEM147-AS1, RBM42, ETV2,
ARHGAP33, NPHS1, RN7SL402P, ENSG00000267786, ALKBH6, ENSG00000248101, LOC101927572, COX7A1, ZNF566, ZNF566-AS1, ZNF529, ZNF529-AS1, ZNF461, ZNF567, ENSG00000225975, ZNF790-AS1, ZNF383, ZNF571-AS1, ZFP30, ZNF573, ENSG00000267422, AC008395.1, DPF1, CATSPERG, AC005625.1,
TSLIG3C, ACTN4, ENSG00000267375, AC022144.1, CAPN12, SIRT2, NFKBIB, MRPS12, ENSG00000269547, PAK4, ENSG00000290031, PAF1, MED29, ENSG00000288919, MIR4530, RPS16, SELENOV, EID2, LGALS17A, LGALS14, LEUTX, DYRK1B, ENSG00000275395, ZNF546, AC118344.1,
PLD3, C19orf47, ENSG00000279759, SHKBP1, CYP2T1P, ENSG00000237118, CYP2S1, CCDC97, LOC105372401, TMEM91, ENSG00000255730, ENSG00000280014, LOC112268252, ERFL, ZNF574, ENSG00000289115, ZNF526, PAFAH1B3, PRR19, TMEM145, ETHE1, L34079.2, XRCC1, L34079.3, SMG9,
LYPD5, ZNF45, ZNF235, CEACAM22P, PVR, BCL3, NECTIN2, ENSG00000224916, APOC4, APOC2, CLPTM1, ZNF296, GEMIN7, NKPD1, KLC3, ERCC2, POLR1G, PPM1N, OPA3, ENSG00000279407, FBXO46, MEIOSIN, ENSG00000267395, DMPK, SYMPK,
FOXA3, IRF2BP1, IGFL4, PNMA8B, GNG8, AC008635.1, FKRP, AC008622.2, HNRNPMP2, ENSG00000269014, SAE1, LOC124904731, C5AR2, MEIS3, KPTN, ENSG00000268061, ENSG00000279861, BICRA, BICRA-AS2, ENSG00000278999, SNORD23, SELENOW, ELSPBP1, PLA2G4C, AC011466.1,
EMP3, SYNGR4, GRWD1, KCNJ14, RASIP1, AC026803.2, GYS1, RUVBL2, LHB, SAXO3, SNRNP70, PPFIA3, ENSG00000268157, PTH2, GFY, RPL13A, SNORD33, SNORD35A, SNORD32A, SNORD34, RPS11, COX6CP7, ADM5, AC011495.3, CPT1C,
LOC105372435, MIR6800, PTOV1, PTOV1-AS1, MIR4749, AC018766.1, MIR4750, MIR4751, KCNC3, AC008655.2, POLD1, JOSD2, SHANK1, CLEC11A, C19orf48P, SNORD88A, SNORD88B, KLK1, KLK4, CTU1, SIGLEC9, ENSG00000267990, SIGLEC17P, ENSG00000267905, ETFB,
AC008750.5, LIM2, ENSG00000268889, ZNF175, SPACA6, HAS1, FPR2, ZNF614, ZNF766, ZNF880, ZNF528, ZNF528-AS1, LOC137778871, AC010328.1, ZNF665, ZNF765, ZNF761, TPM3P9, ENSG00000228323, PRKCG, NDUFA3, OSCAR, PRPF31, TFPT, CNOT3,
LENG1, MBOAT7, TSEN34, RPS9, AC245052.1, ENSG00000224579, TTYH1, LENG8, LENG8-AS1, LENG9, ENSG00000235181, LILRB1, ENSG00000224730, LILRP2, RDH13, EPS8L1, AC010327.8, ENSG00000267110, SYT5, AC010327.5, AC010327.7, MIR6802, MIR6803, TMEM150B, RPL28,
UBE2S, SHISA7, FIZ1, EPN1, NLRP4, LINC01864, ZNF787, ENSG00000279959, ZSCAN5A, ZSCAN5A-AS1, AC006116.9, ZNF542P, ZNF582, ZNF582-DT, ZNF667-AS1, ZNF667, ZNF470, ZNF470-DT, ZNF264, ZNF460, ZNF460-AS1, ZNF543, ZNF304, AC005261.2, ZNF773,
ZNF550, ZIK1, ZNF671, ZNF552, ZNF587, ZNF417, ENSG00000269476, ZNF256, ZNF606, ZNF606-AS1, ZSCAN18, ZNF329, ZSCAN22, LOC105372480, ENSG00000279611, ENSG00000268049, ZNF584, ZNF324, AC012313.9, TRIM28, RN7SL525P, LOC105373346, ENSG00000233684, LINC01875, PXDN,
AC093390.2, ENSG00000288786, AC011995.1, AC019118.2, RNASEH1, RNASEH1-DT, ENSG00000286905, AC010907.2, AC010729.2, GRASLND, ENSG00000230515, U91324.1, KIDINS220, MBOAT2, ENSG00000290023, IAH1, TAF1B, AC104794.4, CYS1, AC007314.1, NOL10, RN7SL832P, ATP6V1C2, ENSG00000270488, KCNF1,
FLJ33534, CIMIP5, ROCK2, NTSR2, LPIN1, LOC105373436, DDX1, MYCN, MYCNOS, CYRIA, RAD51AP2, MSGN1, KCNS3, LINC01376, MIR4757, HS1BP3, APOB, AC012506.3, KLHL29, AC009242.1, PFN4, FAM228B, ENSG00000276087, AC008073.1, AC009228.1,
ENSG00000289567, ENSG00000217643, ASXL2, KCNK3, TMEM214, AGBL5-AS1, CAD, SLC30A3, KRTCAP3, IFT172, LINC01460, ENSG00000277035, FOSL2, RNA5SP89, WDR43, PCARE, CLIP4, ALK, LBH, LCLAT1, MEMO1, BIRC6, TTC27, LTBP1, CRIM1,
CRIM1-DT, FEZ2, HEATR5B, GPATCH11, EIF2AK2, NDUFAF7, CEBPZ, CYP1B1, AC009229.2, AC016995.1, ENSG00000235586, GALM, MAP4K3, MAP4K3-DT, THUMPD2, SLC8A1, ENSG00000288992, LINC02898, PKDCC, EML4, EML4-AS1, KCNG3, ENSG00000289082, ZFP36L2, PLEKHH2,
DYNC2LI1, ENSG00000276229, ENSG00000277809, LINC01833, ENSG00000274547, ENSG00000276048, ENSG00000225156, SIX2, SRBD1, PRKCE, RHOQ, ATP6V1E2, CRIPT, PIGF, KCNK12, NRXN1, AC008280.3, ENSG00000289065, ENSG00000237887, ENSG00000289627, EML6, ENSG00000290071, MTIF2, PPP4R3B-DT, CCDC85A,
LOC100129434, FANCL, AC007250.1, ENSG00000228590, RPL26P13, REL, REL-DT, ENSG00000212978, DEMA1, LOC107985767, ENSG00000289855, B3GNT2, RN7SL51P, TMEM17, AC092155.1, LINC01805, LINC02579, ENSG00000288986, LINC01800, RAB1A, ENSG00000214533, CNRIP1, GFPT1, PCBP1, PCBP1-AS1,
LINC01816, TIMCC, AC022201.2, TGFA, CD207, RN7SL160P, AC007881.2, ZNF638, EMX1, EGR4, NAT8, DGUOK-AS1, BOLA3, MOB1A, AC073263.2, AC005041.4, ENSG00000233155, INO80B, INO80B-WBP1, LBX2, AC005041.3, LBX2-AS1, AUP1, DOK1, LOXL3,
SEMA4F, TACR1, RPL37P10, ENSG00000182814, TMSB10, KCMF1, ENSG00000290085, TGOLN2, ENSG00000290110, CAPG, SH2D6, AC062037.3, VAMP5, RNF181, ENSG00000288858, RNU1-38P, IMMT, AC009309.1, KDM3A, CHMP3-AS1, CD8A, KRCC1, ANKRD36BP2, IGKV5-2, ENSG00000197794,
IGKV2-4, MAL, ENSG00000233850, ENSG00000287362, MRPS5, ZNF2, ENSG00000289685, LINC03052, ENSG00000291126, AC008268.1, ADRA2B, ASTL, DUSP2, NCAPH, AC092636.1, ANKRD36, ENSG00000270252, ENSG00000271569, COX5B, LOC124900516, INPP4A, ENSG00000230140, RPL31, AC016738.1, CREG2,
RPS6P3, MAP4K4, AC007278.2, ENSG00000277527, ENSG00000230690, ENSG00000234177, LINC01159, MRPS9-AS1, AC108058.1, NCK2, SULT1C2, GMCL1P2, LIMS1, GCC2-AS1, LIMS1-AS1, RANBP2, SH3RF3, ENSG00000259863, NPHP1, MTLN, ACOXL-AS1, AC108463.2, RN7SL297P, ZC3H8, TTL,
AMANZI, PAX8-AS1, PAX8, MIR1302-3, ENSG00000287165, WASH2P, SLC35F5, ACTR3, AC110769.2, ACTR3-AS1, LINC01191, HTR5BP, ENSG00000290590, MARCO, STEAP3, CFAP221, RPL17P15, EPB41L5, TMEM185B, NIFK, ENSG00000270815, RNU6-675P, AC012508.1, AC012508.2, LOC105373604,
MAP3K2-DT, MYO7B, WDR33, SAP130, RNA5SP103, ENSG00000227653, LINC01856, SMPD4, MZT2B, NOC2LP1, MED15P5, PTPN18, FAM168B, SMPD4BP, MZT2A, ENSG00000204434, CDRT15P3, NCKAP5, MGAT5, MIR3679, MIR128-1, DARS1, SPOPL, ENSG00000228043, QTMAN,
ZEB2-AS1, ENSG00000275372, ACVR2A, EPC2, ENSG00000228848, LYPD6B, LYPD6, AC079790.1, FMNL2, PRPF40A, RPRM, AC074099.1, CYTIP, ACVR1C, UPP2, CCDC148, DAPL1, TANC1, CD302, AC009961.4, TANK, ENSG00000224467, PSMD14, PSMD14-DT, ENSG00000236107,
B3GALT1, AC073050.1, CERS6, MIR4774, AC007556.1, FASTKD1, ENSG00000214369, SSB, UBR3, MYO3B, AC007405.4, ENSG00000228507, ENSG00000234061, DYNC1I2, ENSG00000288958, DLX1, AC104088.3, LOC105373742, ENSG00000278924, ENSG00000232788, RAPGEF4, RAPGEF4-AS1, SP3, ENSG00000289296, LINC01960,
SP9, ATF2, MIR933, AC096649.1, ENSG00000237380, AGPS, AGPS-DT, OSBPL6, PLEKHA3, AC010680.2, ENSG00000287149, SESTD1, CWC22, UBE2E3, ENSG00000236153, AC068196.1, RNU6ATAC19P, ITPRID2, ENSG00000260742, PDE1A, DNAJC10, AC093639.2, ZNF804A, LOC105373780, FSIP2,
ENSG00000226747, ITGAV, WDR75, ENSG00000288866, SLC40A1, ASNSD1, ASDURF, ENSG00000286165, PMS1, ORMDL1, STAT4, CAVIN2, ENSG00000233766, SLC39A10, CCDC150, ENSG00000282836, GTF3C3, C2orf66, PGAP1, ENSG00000230482, SF3B1, HSPE1-MOB4, MARS2, FTCDNL1, ENSG00000227004,
C2orf69, LOC101927687, TYW5, MAIP1, SPATS2L, KCTD18, AOX1, NIF3L1, PPIL3, NDUFB3, HYCC2, IMPDH1P10, CASP10, MTND5P25, NOP58, AC064836.3, FAM117B, CYP20A1, ENSG00000225216, PPIAP68, INO80D, ENSG00000227946, NDUFS1, EEF1B2, ENSG00000277502,
CMKLR2, ZDBF2, MIR2355, KLF7, MIR7845, CREB1, ENSG00000223725, SAILR, FZD5, MAP2, LANCL1, AC093865.1, SPAG16, ENSG00000196096, PECR, TMEM169, ENSG00000279348, AC012513.1, AC098820.3, LINC01280, ENSG00000233143, MIR6809, ENSG00000291236, ARPC2, MIR6513,
MIR6810, CATIP-AS1, ENSG00000288819, USP37, CNOT9, AC009974.2, PRKAG3, LOC124906119, CDK5R2, MIR375, CFAP65-AS1, MIR3131, NHEJ1, ZFAND2B, STK16, GLB1L, MIR153-1, AC114803.1, DNPEP, DNPEP-AS1, SPEG, GMPPA, AC053503.5, CHPF, TMEM198,
LOC105373888, ENSG00000231802, MIR4268, AC019211.1, EPHA4, RNF228, SGPP2, ACSL3, WDFY1, ENSG00000286239, SERPINE2, ENSG00000290086, COL4A4, MIR5703, SCYGR8, DNER, FBXO36, SLC16A14, SP140, SP140L, ENSG00000289157, ENSG00000230385, AC012507.3, C2orf72, PSMD1,
ARMC9, B3GNT7, SNORA75, LINC00471, RN7SL499P, ENSG00000277986, PDE6D, SNORC, ENSG00000289129, RN7SL32P, DGKD, AC013726.1, USP40, TRPM8, AC097713.3, AGAP1, DRC11, AC084030.1, COPS8, COPS8-DT, RAMP1, UBE2F-SCLY, ILKAP, LINC02610, AC012485.1,
PER2, ENSG00000283635, ASB1, AC016999.1, AC023787.2, ENSG00000220256, OTOS, GPC1, AC124862.1, RNPEPL1, GPR35, ENSG00000219159, AGXT, MAB21L4, TANAR, SEPTIN2, FARP2, STK25, ENSG00000289555, ENSG00000235351, D2HGDH, LOC124905349, ENSG00000235151, PDCD1, FAM240C,
LINC03100, ENSG00000291147, ZCCHC3, NRSN2-AS1, NRSN2, RBCK1, TBC1D20, PSMF1, AL110114.1, TMEM74B, RAD21L1, SDCBP2, SDCBP2-AS1, RN7SL561P, ENSG00000234282, SIRPA, AL117335.1, PDYN-AS1, ENSG00000226644, ENSG00000286022, AL121899.4, SNORD110, SNORA51, TMEM239, PCED1A,
VPS16, MRPS26, OXT, RN7SL555P, LZTS3, ENSG00000289183, ITPA, ENSG00000289494, LOC124904983, ENSG00000288577, SIGLEC1, HSPA12B, ADISSP, CENPB, ENSG00000274949, AL031670.1, RPL21P2, AL356414.1, SMOX, ENSG00000228482, ANKEF1, SNAP25, SNAP25-AS1, MKKS, SLX4IP,
BTBD3, ISM1, TASP1, SEL1L2, MACROD2, BFSP1, RRBP1, ENSG00000212555, SMIM26, ENSG00000284776, DTD1, LOC124904880, RALGAPA2, KIZ, RPS15AP1, NKX2-4, LOC105372558, ENSG00000230400, LOC124904963, ENSG00000230492, LINC00656, RNA5SP478, ENSG00000234832, CST11, CST8,
CST9, ENSG00000236168, CST7, APMAP, AL035661.2, ENSG00000279322, NANP, ZNF337-AS1, ENSG00000226465, AL078587.1, AL078587.2, ENSG00000283123, ENSG00000282995, FRG1BP, CDK5RAP3P1, REM1, DEFB124, LINC00028, HM13, MIR3193, PDRG1, ENSG00000226239, TSPY26P, AL121583.1, AL034550.1,
NOL4L-AS1, AL133343.1, NOL4L-DT, C20orf203, CBFA2T2, ACTL10, ITCH, ENSG00000289720, NCOA6, GSS, TRPC4AP, PROCR, ENSG00000279253, MMP24OS, ENSG00000235214, EIF6, UQCC1, ERGIC3, ENSG00000224497, ENSG00000272897, ROMO1, NFS1, LOC124904972, PHF20, RNU4-40P,
NORAD, ENSG00000232406, DLGAP4, DLGAP4-AS1, NDRG3, GHRH, MANBAL, LOC124904974, ADIG, ENSG00000289012, ACTR5, ENSG00000199691, DHX35, ENSG00000261431, AL023803.3, MAFB, TOP1, PLCG1, PLCG1-AS1, ZHX3, LPIN3, CHD6, NEFHP2, SRSF6, ENSG00000288000,
IFT52, Z98752.4, TOX2, OSER1, OSER1-DT, HNF4A, PKIG, ENSG00000132832, CCN5, TOMM34, KCNS1, ENSG00000233352, SDC4, DBNDD2, TNNC2, ZSWIM1, AL162458.1, MMP9, SLC12A5-AS1, GAPDHP54, RNU6-563P, SULF2, ENSG00000215448, AL357558.1, ENSG00000287335,
PREX1, DDX27, ZNFX1, ZFAS1, SNORD12C, ENSG00000274760, ENSG00000277830, SNORD12, ENSG00000277967, SLC9A8, UBE2V1, LINC01273, PELATON, LINC01271, RIPOR3, RIPOR3-AS1, RNU6-347P, ENSG00000231703, ENSG00000236352, AL157414.1, BMP7, LOC112268270, NKILA, RAB22A, STX16,
STX16-NPEPL1, MIR298, NELFCD, ENSG00000285091, ZNF831, AL035250.1, AL389889.2, PPP1R3D, ENSG00000176659, CDH4-AS1, TAF4, MIR3195, LOC105372705, HRH3, RPS21, RPS21-DT, ENSG00000275437, ENSG00000232121, MRGBP, ENSG00000236527, AL117379.1, GID8, ENSG00000125514, AL096828.1, BIRC7,
COL20A1, ENSG00000222439, CHRNA4, LOC100130587, LOC105372725, PPDPF, AL121829.2, SRMS, GMEB2, MHENCR, ENSG00000273047, SLC2A4RG, ENSG00000229299, ZBTB46, MIR941-2, MIR941-4, MIR941-5, MIR941-1, MIR941-3, MIR1914, ZNF512B, PRPF6, MIR6813, ANKRD20A11P, ENSG00000277572,
RBM11, AF127577.3, ENSG00000288536, CXADR, BTG3, C21orf91, ENSG00000223488, MIR155HG, LINC00515, MRPL39, JAM2, ATP5PF, AP001595.2, ADAMTS1, ADAMTS5, USP16, AF129075.2, MAP3K7CL, AF096876.1, SOD1, ENSG00000234509, URB1, ENSG00000256073, EVA1C, TCP10L,
ENSG00000238220, PAXBP1, EPCIP-AS1, ENSG00000289939, DNAJC28, DONSON, ATP5PO, ENSG00000249209, CLIC6, RUNX1-AS1, SETD4, ENSG00000236677, RNU6-992P, CBR1, ENSG00000289001, ENSG00000223741, CLDN14, AP000696.2, ENSG00000237646, RIPPLY3, DSCR9, KCNJ15, LINC00114, ETS2, ENSG00000205622,
ENSG00000235888, GET1, GET1-SH3BGR, LCA5L, SH3BGR, MIR6508, AP001619.1, PRDM15, ABCG1, LINC01671, PKNOX1, ENSG00000237864, CSTB, TMEM97P1, AGPAT3, RNU6-859P, ENSG00000288593, PFKL, AP001062.1, AP001062.3, ENSG00000230061, ENSG00000274225, KRTAP10-8, KRTAP12-5P, UBE2G2,
ENSG00000236519, SUMO3, LINC00163, LINC00165, SSR4P1, LOC124905040, ENSG00000288842, MIR6815, PCBP3, LOC101928796, AP001476.3, SPATC1L, ENSG00000228404, ENSG00000289421, ENSG00000289511, ENSG00000253691, ENSG00000290931, LINC01664, CECR3, CECR2, SLC25A18, LINC00528, AC016026.2, AC016027.3, MICAL3,
LINC01634, GSC2, ENSG00000260924, ENSG00000289481, SLC25A1, CLTCL1, ENSG00000287146, UFD1, CDC45, CLDN5, AC000082.1, ENSG00000281548, SEPTIN5, SEPT5-GP1BB, GP1BB, RPL8P5, TXNRD2, MIR4761, ARVCF, DGCR8, MIR3618, AC006547.2, LINC00896, LINC02891, DGCR6L,
AC007663.3, USP41P, ZNF74, SCARF2, LINC01637, AIFM3, LZTR1, AC002470.1, P2RX6, ENSG00000284130, SLC7A4, ENSG00000291240, UBE2L3, CCDC116, LOC107985532, RN7SL280P, MAPK1, TOP3B, IGLVI-68, AC245452.5, ENSG00000233720, IGLV4-60, ENSG00000253126, LOC100533679, ENSG00000211643,
IGLV1-50, IGLV1-41, IGLV2-28, IGLV3-27, ENSG00000253779, IGLV3-21, IGLV3-19, IGLV3-16, ENSG00000226420, IGLV4-3, ENSG00000253963, IGLC1, IGLJ4, IGLC4, GNAZ, LOC124905170, RAB36, BCR, BCRP8, ENSG00000227755, GUSBP11, ENSG00000290440, C22orf15, CHCHD10, DERL3,
SLC2A11, AP000350.5, ENSG00000251357, MIF, CABIN1, SPECC1L, ENSG00000215464, SPECC1L-ADORA2A, LRRC75B, ENSG00000284233, BCRP3, CRYBB3, CRYBB2P1, GRK3, GRK3-AS1, MYO18B, ASPHD2, ENSG00000213707, TPST2, ENSG00000278404, ENSG00000275942, ENSG00000277941, MIR3199-1, MIR3199-2, C22orf31,
EMID1, LOC102723305, NF2, ZMAT5, UQCR10, ENSG00000227201, RPL36P17, SEC14L2, RNU6-564P, AC004832.4, MTFP1, SEC14L6, SLC35E4, OSBP2, MORC2, TUG1, RNF185, MIR3928, MIR7109, ENSG00000227813, RFPL2, LINC01640, LARGE1, HMOX1, RASD2,
AL049747.1, AL049748.1, Z95114.4, MIR6819, MYH9-DT, EIF3D, Z80897.2, Z80897.1, ENSG00000287236, ENSG00000201078, LOC100506271, ELFN2, SH3BP1, ENSG00000285304, PDXP-DT, PDXP, GALR3, ANKRD54, MIR658, EIF3L, POLR2F-AS1, AL031587.4, TMEM184B-AS1, RN7SL704P, TMEM184B,
CSNK1E, TPTEP2-CSNK1E, ENSG00000291015, DDX17, DMC1, TOMM22, ENSG00000228274, AL021707.8, AL021707.1, DNAL4, APOBEC3C, ENSG00000284554, ENSG00000225720, LOC101927202, APOBEC3H, CBX7, RPL3, SNORD43, TAB1, MGAT3, MIEF1, ENSG00000229999, ENSG00000227413, SLC25A17, ST13,
XPNPEP3, EP300-AS1, TOB2, ENSG00000289841, PHF5A, POLR3H, CSDC2, LOC105373044, PMM1, ENSG00000184068, SHISA8, MIR378I, TNFRSF13C, PHETA2, SMDT1, NDUFA6, NDUFA6-DT, AL021878.2, TCF20, ENSG00000182057, LOC101927344, RRP7A, SERHL2, RN7SKP80, RRP7BP,
SCUBE1-AS1, SULT4A1, SAMM50, ENSG00000279933, LINC01656, RTL6, UPK3A, SMC1B, RIBC2, LOC124905134, ENSG00000289160, ENSG00000182257, ENSG00000241990, AL121672.3, PPARA, CDPF1, ENSG00000289858, PKDREJ, ENSG00000230634, CELSR1, ENSG00000288754, LINC02925, CERK, AL671710.1, MIR6821,
IL17REL, PANX2, TRABD-AS1, SELENOO, ENSG00000273137, MAPK11, PLXNB2, SBF1, ADM2, NCAPH2, LMF2, TYMP, KLHDC7B-DT, SYCE3, CPT1B, IL5RA, LRRN1, SETMAR, EGOT, EDEM1, AC026202.2, AC026202.3, LMCD1, ENSG00000227110, SSUH2,
OXTR, RAD18, SRGAP3, SRGAP3-AS4, SETD5, MTMR14, CAMK1, CIDEC, JAGN1, IL17RE, IL17RC, ENSG00000288550, EMC3, ENSG00000291224, ENSG00000180385, AC022007.1, IRAK2, LINC00852, GHRLOS, SEC13, MIR885, ATG7, AC022001.2, TAMM41, TSEN2,
MKRN2, RPL32, SNORA7A, LINC02022, LINC00620, NR2C2, FGD5-AS1, MRPS25, SH3BP5, COLQ, AC090946.1, AC090953.2, AC090948.1, AC010727.1, PLCL2, BALR6, SGO1, ENSG00000231304, UBE2E2-DT, UBE2E1, ENSG00000223791, NR1D2, NPM1P23, TOP2B, MIR4442,
ENSG00000237603, LRRC3B, ENSG00000225386, ENSG00000271943, ENSG00000272282, GADL1, STT3B, ENSG00000288926, OSBPL10-AS1, ENSG00000223965, LOC124900559, CMTM6, DYNC1LI1, TRIM71, GLB1, TMPPE, AC112211.1, FBXL2, LOC124909362, LINC01811, ARPP21, AC011816.2, GOLGA4, GOLGA4-AS1, RNU7-73P,
MYD88, ACVR2B, SCN5A, XIRP1, ENSG00000230757, EIF1B, ENTPD3-AS1, RPL14, ENSG00000289169, LOC105377043, ULK4, TRAK1, VIPR1, ENSG00000232354, ENSG00000230084, HHATL, CCDC13, HIGD1A, ENSG00000280571, ZNF662, SNRK, AC006058.3, LINC01988, C3orf86P, ZNF445,
ZKSCAN7, ZNF660, ENSG00000186448, ENSG00000233509, ZNF35, ZNF501, TMEM42, MIR564, EXOSC7, ZDHHC3, ENSG00000252410, TMEM158, LARS2, SACM1L, ENSG00000230530, AC099782.2, FYCO1, ENSG00000288717, XCR1, ENSG00000288724, CCR5, CCRL2, CCR5AS, ENSG00000288718, AC104304.3,
PTH1R, CCDC12, ENSG00000280173, BOLA2P2, ELP6, DHX30, NME6, ENSG00000289043, FBXW12, CCDC51, TMA7, ENSG00000164053, AC134772.1, PFKFB4, UCN2, COL7A1, IP6K2, SLC25A20, IMPDH2, AC137630.3, AMT, APEH, GMPPB, IP6K1, TRAIP,
CAMKV, MON1A, RBM5, SEMA3F, IFRD2, HYAL2, ENSG00000235058, NPRL2, CYB561D2, ENSG00000272104, TMEM115, C3orf18, HEMK1, CISH, RBM15B, DCAF1, GRM2, PARP3, RRP9, ENSG00000280422, GPR62, ENSG00000272762, DUSP7, ALAS1, ENSG00000173366,
PPM1M, TWF2, WDR82, NISCH, STAB1, NEK4, ITIH3, ENSG00000243696, STIMATE, STIMATE-MUSTN1, RFT1, CACNA1D, AC012467.1, ACTR8, SELENOK, ENSG00000289063, LRTM1, ERC2-IT1, DNAH12, ENSG00000174840, AC092418.2, ARF4, ENSG00000272146, SLMAP, ENSG00000283511,
PDHB, ACOX2, AC119424.1, FAM107A, FAM3D, CFAP20DC, ENSG00000243295, AC138057.1, LOC124906379, MAGI1, LRIG1, KBTBD8, AC020655.1, AC114401.1, SUCLG2, MIR3136, TMF1, UBA3, ARL6IP5, FRMD4B, ENSG00000290077, AC134508.2, ENSG00000163602, SHQ1, GXYLT2,
PPP4R2, PDZRN3, FAM86DP, LINC02018, ROBO1, AC108690.1, LINC02050, LINC00506, ARL13B, PROS1, ARL6, ENSG00000282527, AC026100.1, GPR15, ENSG00000285635, FILIP1L, TMEM30CP, TFG, ENSG00000232830, SENP7, RPL24, ENSG00000244119, NFKBIZ, DUBR, LINC01990,
BBX, HHLA2, CIP2A, DZIP3, RETNLB, LINC00488, AC063923.2, DIMT1P1, NECTIN3, AC117509.1, GCSAM, TBILA, CD200, SLC35A5, ATG3, CD200R1, SIDT1, GRAMD1C, DRD3, AC093010.2, TIGIT, AC092468.1, B4GALT4, RPS26P21, ARHGAP31-AS1,
POGLUT1, ADPRH, ENSG00000272967, PLA1A, CFAP91, ENSG00000285585, LRRC58, BTNL12P, HGD, FBXO40, ILDR1, MIX23, PARP14, LINC02035, ADCY5, CCDC14, KALRN, UMPS, ENSG00000288713, ENSG00000244286, ITGB5, HEG1, UROC1, CHST13, NUP210P1,
CHCHD6, AC112482.2, ENSG00000289641, ENSG00000290035, MIR6825, PODXL2, ENSG00000285600, MGLL, RNA5SP139, SEC61A1, EEFSEC, RUVBL1, GATA2, ENSG00000244300, ENSG00000242992, CFAP92, GP9, AC108673.2, COPG1, RPL32P3, EFCAB12, H1-8, LOC124906284, ALG1L2, AC130888.1,
PIK3R4, ENSG00000250129, RAB6B, ENSG00000243832, KY, EPHB1, PPP2R3A, SLC35G2, DZIP1L, DBR1, NME9, MRAS, ESYT3, ENSG00000242244, MRPS22, COPB2, COPB2-DT, NMNAT3, AC117383.1, ZBTB38, RASA2-IT1, RNF7, ENSG00000285558, ATR, TRPC1,
AC072028.1, CHST2, SLC9A9, HLTF, HLTF-AS1, WWTR1, WWTR1-AS1, EIF2A, ENSG00000244265, P2RY13, AC026347.1, RAP2B, RPL6P7, ENSG00000241879, AC104411.1, KRT18P34, RSRC1, RARRES1, LOC100287290, SMC4, TRIM59, TRIM59-IFT80, KPNA4, KRT8P12, B3GALNT1,
RPL21P43, ACTRT3, AC078802.1, PHC3, RPL22L1, NLGN1, NLGN1-AS1, LINC00578, AC026355.3, KCNMB2, ENSG00000240429, KCNMB3, RPL29P34, MTHFD2P7, ACTL6A, PEX5L, TTC14, TTC14-DT, AC125613.1, PLA2G10P1, MIR4448, EIF2B5, ENSG00000272721, MIR1224, CAMK2N2,
ECE2, PSMD2, EIF4G1, FAM131A, CLCN2, EPHB3, C3orf70, EHHADH, MIR5588, MAP3K13, IGF2BP2, HRGP1, RFC4, AC112907.1, MCF2L2P1, LINC02043, ENSG00000289971, ENSG00000289331, ENSG00000290021, AC068295.1, LPP, LPP-AS2, FLJ42393, TPRG1, ENSG00000234076,
ENSG00000236182, TP63, P3H2, P3H2-AS1, IL1RAP, MB21D2, LINC02026, ENSG00000232874, HES1, ENSG00000225742, LINC02048, ENSG00000214145, ENSG00000231770, LINC01972, LINC01968, MIR3137, PPP1R2, AC069213.1, APOD, ENSG00000260261, ENSG00000290762, ARL8BP1, TM4SF19, ENSG00000273331, SENP5,
ENSG00000289446, PIGZ, AC128709.1, MIR922, LRCH3, ENSG00000236246, ENSG00000251535, ENSG00000248564, NEUID, ENSG00000272927, ATP5ME, MYL5, SLC49A3, PCGF3-AS2, AC139887.4, IDUA, AC019103.1, RNF212-DT, SPON2, CTBP1-DT, AC147067.1, FAM53A, MIR943, NICOL1, MXD4
